Organism: Mus musculus
Source: Gene Ontology annotations
Aspect: biological process
Evidence codes: IEA electronic annotation; IMP mutant phenotype; ISO sequence orthology

Genes annotated directly (5):
- Apln (apelin): involved in, ISO
- Nmu (neuromedin U): involved in, ISO; IEA
- Htr2a (5-hydroxytryptamine (serotonin) receptor 2A): involved in, ISO; IEA
- Abat (4-aminobutyrate aminotransferase): involved in, ISO; IEA
- Slc27a1 (solute carrier family 27 (fatty acid transporter), member 1): acts upstream of or within, IMP PMID:17130465

Further genes annotated to more specific terms (9):
Ptgs2, Ccr5, Tnf, Tnfrsf11a, Cnr1, Ccl5, Ptger3, Il1b, Tnfsf11

GO term: positive regulation of heat generation
Any process that activates or increases the rate or extent of heat generation.
Identifier: GO:0031652
Synonyms: up regulation of heat generation; up-regulation of heat generation; upregulation of heat generation
Parent terms: is a regulation of heat generation; is a positive regulation of multicellular organismal process
Regulates: positively regulates heat generation
Child terms with annotated genes: positive regulation of fever generation (9)
